Organism: Homo sapiens
Source: Harmonizome dataset GeneRIF Biological Term Annotations
Set type: biological term
Association: gene-biological term associations from literature-supported statements describing functions of genes
Measurement: association by literature curation

Genes (11):
- GPR39 (G protein-coupled receptor 39)
- PTGES3 (prostaglandin E synthase 3)
- GLS (glutaminase)
- ADORA2A (adenosine A2a receptor)
- TRNT1 (tRNA nucleotidyl transferase 1)
- RHO (rhodopsin)
- IGF1R (insulin like growth factor 1 receptor)
- ADRB2 (adrenoceptor beta 2)
- CFD (complement factor D)
- GPR119 (G protein-coupled receptor 119)
- BCAT2 (branched chain amino acid transaminase 2)

Gene list: lock
